GPR20
Homo sapiens, miEAA, miRTarBase mature

microRNAs (23):
hsa-miR-663a hsa-miR-584-3p hsa-miR-6721-5p hsa-miR-3202 hsa-miR-4463 hsa-miR-128-1-5p hsa-miR-3200-3p hsa-miR-4706 hsa-miR-4747-5p hsa-miR-1207-5p hsa-miR-7-5p hsa-miR-6787-5p hsa-miR-4725-3p hsa-miR-4749-5p hsa-miR-4763-3p hsa-miR-1908-5p hsa-miR-5196-5p hsa-miR-6781-5p hsa-miR-3179 hsa-miR-4271 hsa-miR-9500 hsa-miR-6780b-5p hsa-miR-128-2-5p
